GOMF_L_GLUTAMINE_TRANSMEMBRANE_TRANSPORTER_ACTIVITY
Homo sapiens, MSigDB 2026.2.Hs, GO molecular function

L-glutamine transmembrane transporter activity

Exact source: GO:0015186

Members (8):
SLC1A5, SLC38A1, SLC38A2, SLC38A3, SLC38A5, SLC38A6, SLC38A7, SLC38A9
